Organism: Homo sapiens
Source: Gene Ontology annotations
Aspect: biological process
Evidence codes: IBA biological aspect of ancestor; IEA electronic annotation

Genes annotated directly (2):
- NPHP3 (nephrocystin 3): involved in, IBA
- NKD1 (NKD inhibitor of Wnt signaling pathway 1): involved in, IEA

Further genes annotated to more specific terms (2):
- MKKS (MKKS centrosomal shuttling protein)
- MESP1 (mesoderm posterior bHLH transcription factor 1)

GO term: convergent extension
The morphogenetic process in which an epithelium narrows along one axis and lengthens in a perpendicular axis.
Identifier: GO:0060026
Parent terms: is a morphogenesis of an epithelium
Child terms with annotated genes: convergent extension involved in gastrulation (2); convergent extension involved in organogenesis (1)
